# 'de novo' cotranslational protein folding

Organism: Drosophila melanogaster
Source: Gene Ontology annotations
Aspect: biological process
Evidence codes: IBA biological aspect of ancestor; IEA electronic annotation

The process of assisting in the correct noncovalent assembly of the ribosome-bound nascent chains of a multidomain protein whilst other parts of the protein are still being translated.

Genes annotated directly (2):
- CG10565 (uncharacterized protein): involved in, IEA; IBA
- CG7519 (uncharacterized protein): involved in, IBA

Identifier: GO:0051083
Synonyms: 'de novo' co-translational protein folding; multidomain protein assembly; nascent polypeptide association
Parent terms: is a 'de novo' protein folding
